MP:0008673 decreased interleukin-13 secretion
Mus musculus, Enrichr library MGI Mammalian Phenotype 2017

Set type: genes associated with a phenotype

Genes (19):
- Hrh1 (histamine receptor H1)
- Il21r (interleukin 21 receptor)
- Nfil3 (nuclear factor, interleukin 3, regulated)
- Il13 (interleukin 13)
- Ccr4 (C-C motif chemokine receptor 4)
- Prkcq (protein kinase C, theta)
- Ccr1 (C-C motif chemokine receptor 1)
- Rad50 (RAD50 double strand break repair protein)
- Lig4 (ligase IV, DNA, ATP-dependent)
- Chi3l1 (chitinase 3 like 1)
- Nfatc2 (nuclear factor of activated T cells, cytoplasmic, calcineurin dependent 2)
- Sdc1 (syndecan 1)
- Nme2 (NME/NM23 nucleoside diphosphate kinase 2)
- Rnf128 (ring finger protein 128)
- Il17rb (interleukin 17 receptor B)
- Stim1 (stromal interaction molecule 1)
- Nfatc2ip (nuclear factor of activated T cells, cytoplasmic, calcineurin dependent 2 interacting protein)
- Ccrl2 (C-C motif chemokine receptor-like 2)
- Bhlhe41 (basic helix-loop-helix family, member e41)
